GlyGen Glycosylated Proteins
Organism: Homo sapiens
Source: Harmonizome
Proteins glycosylated by saccharide ligands from glycosylation site citations

G51367TM: CGA, TFRC
G43665PB: EGFR
G85447US: EGFR
G62792OG: ACE2, KLK3
G59277TZ: APP
G56491QJ: ORM2
G94192DA: VWF
G36013ES: CD59, OLFM4, PTGDS
G21672LC: MUC5B, MUC7
G19603RR: EPO, PTGDS, UMOD
G68866GS: F10
G77198CF: CGA, TSHB
G48381WH: MMP1, SELL
G17168RO: F3
G96079KC: TIMP1
G65124UZ: MMP9
G98535LH: IGHA1, ITIH2
G36581MF: CELA3B
G85709JZ: CELA3B
G04055MU: F3
G53854XZ: PLAT
G08606CV: SIGLEC5, SIGLEC7, SIGLEC8
G61467QZ: PROC
G51941GC: CFH, HP, ITIH4, ORM1, PROC, VTN
G90974PL: LTF
G05848DX: CSN3
G47909JD: IGHE, IGHM, KLK3, TFRC
G85542EC: ORM2
G40194MN: EPO
G70511VE: PLAT, PLAU
